Relations of Homo sapiens TSPYL4 in MSigDB transcription factor motif sets, through Pathway Commons

TSPYL4 has its expression controlled by ATF3; FOXF2; FOXJ1; RFX1; TEAD1.